Organism: Homo sapiens
Source: miEAA, miRWalk GO mature

microRNAs (23):
hsa-let-7b-5p, hsa-let-7e-5p, hsa-miR-1-3p, hsa-miR-106b-5p, hsa-miR-1296-5p, hsa-miR-137-3p, hsa-miR-183-5p, hsa-miR-185-5p, hsa-miR-195-5p, hsa-miR-21-5p, hsa-miR-216a-5p, hsa-miR-224-5p, hsa-miR-29a-3p, hsa-miR-29b-3p, hsa-miR-29c-3p, hsa-miR-330-3p, hsa-miR-335-5p, hsa-miR-361-3p, hsa-miR-375-3p, hsa-miR-484, hsa-miR-608, hsa-miR-92a-3p, hsa-miR-93-3p

microRNA set: GO0072384 organelle transport along microtubule
